Organism: Mus musculus
Source: Enrichr library Allen Brain Atlas
Set type: genes expressed above or below the brain average in a brain structure
Resource: http://www.brain-map.org/

Up-regulated or higher (425):
Aaas, Accs, Acoxl, Adam20, Adam30, Adamts18, Adamts1, Adgrg2, Adpgk, Aebp1, Ager, Ahsg, Aldh18a1, Aldh1a1, Alkbh3, Alx3, Amhr2, Ankk1, Ankle1, Ano2, Ap4m1, Arg1, Arid3a, Arl6, Armc3,
Ascl2, Atf7, Atp6v0a4, Atp6v1g3, Atp7b, Avp, Batf, Bcl3, Bcs1l, Bloc1s1, Bmal2, Bnipl, Bpifa1, Bpifb1, Brca2, Btc, C10ORF10, C10ORF32, C10ORF82, C11ORF65, C11ORF85, C12ORF56, C14ORF180, C17ORF58, C17ORF59,
C1ORF146, C1ORF210, C1ORF85, C1qtnf6, C22ORF23, C2ORF44, C2ORF73, C6ORF211, C7ORF62, Cabyr, Camp, Capn9, Casp8, Castor1, Catsperb, Cav2, Ccdc182, Ccl19, Ccn5, Cct6b, Cd300ld, Cd300lg, Cd320, Cd3g, Cd46,
Cd53, Cd79a, Cd79b, Cdc20, Cdh3, Cdhr5, Cela1, Cenpn, Ces4a, Cfb, Cfh, Chtf18, Cidec, Cinp, Cisd2, Cldn22, Clec11a, Cln3, Clrn3, Cmpk1, Cnga2, Cntf, Col13a1, Colec11, Cpa1,
Cpsf4l, Crygs, Cst6, Ctf1, CTRB2, Cxcl13, Cyb561d1, Cyb561d2, Ahrr, Cyp1b1, Cyp26a1, CYP4A22, Cytip, D2hgdh, Daxx, Dctd, Ddo, Dennd3, Depdc7, Dlx4, Dmrt1, Dnase2a, Dpyd, Drd3, Dydc1,
Dync2li1, E2f2, Ebp, Edaradd, Emp3, En2, Eng, Entpd2, Eppin, Epo, Ern1, Esr2, Exosc3, F9, Fabp1, Fabp12, Fam135a, Fam53a, Fancc, Fank1, Fastkd5, Fbxo32, Frg1, Fxyd4, Fzd6,
Galnt4, Gbp4, Gdf5, Gdpd3, Gfra3, Gnai3, Gngt1, Gpat2, Gpatch2, Gpr55, Gpr62, Gpx7, Greb1, Gtsf1l, Guca2a, Hal, Hand1, Hapln1, Hars2, Haus4, Haus8, Hck, Heatr6, Hemgn, HIST1H2BI,
Hk2, Hoxb6, Hpse2, Hrh4, Hsd17b6, Hsd3b7, Hus1, Hyal4, Icam1, Idh1, Ido2, Ifi35, Ifit1bl2, Ift70b, Igbp1, Igf2bp1, Il13ra1, Il17b, Il17f, Il18r1, Il27ra, Impg1, Inhbc, Inhbe, Insl5,
Irf1, Irf2, Itprid1, Jmjd8, Kcnip1, Kdm5d, Kif12, Kif15, Kif18a, Klhl20, Klk10, Klkb1, Krcc1, Kremen1, Lad1, Lap3, Ldb2, Lenep, LGALS9B, Litaf, Lmcd1, LOC81691, Lrrc40, Lsm2, Ly75,
Ly86, Magohb, Magt1, Matn1, Mbd3l1, Mcm4, Med22, Meltf, Mettl21a, Mfsd6l, Mlana, Mlc1, Mmp3, Morc4, Morn1, Msln, Mst1, Mtmr9, Mttp, Muc13, Mycbp, Myh3, Nek5, Nfkbid, Ngfr,
Nipa2, Nipsnap3a, Nr1h3, Nr2e1, Nr2f2, Tec, Ntrk1, Ntsr2, Nufip2, Nupr1, Oc90, Or10p1, Id3, Or4m1, Or56a4, Or5ar1, Or6k2, Or6s1, Oxt, Pacrgl, Pah, Pax9, Pbld1, Pcdh8, Pcdha2,
Pcdhb14, Pcdhb2, Pde10a, Pdgfd, Pdia2, Pdia5, Pebp4, Pigf, Pheta2, Phf5a, Pkhd1, Pkp2, Pla2g3, Pla2g4b, Pla2r1, Plac1, Plb1, Plekha8, Pmel, Pnpla2, Pola1, Polr1g, Prg2, Prkd1, Prom2,
Prpf3, Prpsap1, Prrg4, Psapl1, Psmg3, Ptprh, Pth, Pxk, Pxmp2, Qpct, Rab7b, Ralgps2, Rasip1, Rassf1, Rbmx2, Recql5, Reg3g, Reg4, Rfesd, Rgmb, Riok1, Ripk3, Rlbp1, Rnase13, Zfp36,
Rnf213, Rpa3, Rpe65, Rptn, Rtl3, Rtn4ip1, Rwdd2b, S1pr3, Sack1b, Samhd1, Scara5, Cd36, Scml4, Sec31b, Selenov, Sema5b, Serp1, SERPINA1, Sft2d2, Sfxn1, Sh3yl1, Shroom1, Sil1, Slc13a1, Slc16a14,
Slc16a5, Slc17a2, Slc1a4, Slc22a12, Slc25a15, Slc25a34, Slc27a5, Slc4a11, Slc5a2, Slc67a1, Slc6a16, Slc6a18, Lat2, SLCO1A2, Sntg2, Snu13, Spesp1, Spz1, Ssh1, St6galnac1, Stambpl1, Stat5b, Stk11ip, Svbp, Taar6,
Tab1, Tap1, Tapbp, Tasp1, Tbc1d16, Tbrg4, Tceal7, Tcf21, Tdo2, Tes, Tex28, Tfpi, Tgif1, Thap7, Thbs2, Tlr9, Tmem121, Tmem125, Tmem144, Tmem168, Tmem208, Tmem38b, Tmem40, Tmem86a, Tmprss11d,
Tnfsf14, Trim21, Troap, Trpm5, Ttc24, Uba1, Ube2q2, Ube2t, Ucp2, Unc119, Usp21, Vma22, Vwa5a, Wdpcp, Wdr38, Wdr72, Wdsub1, Xpc, Xrcc4, Ythdf1, Zdhhc4, Zfyve26, Zkscan17, ZNF267, Zp2

Down-regulated or lower (439):
2510039O18Rik, Aars1, Abcc8, Abhd8, Aco2, Acot13, Acsl3, Acss2, Acta2, Ada, Adamts20, Adamts4, Adgrg4, Adrm1, Ak1, Akap8l, Aktip, Ank, Ankrd52, Anxa9, Aoc2, Ap1g2, Apaf1, Apobec2, App,
Arhgef3, Arhgef37, Arid4b, Atg3, Atg4b, Atp5f1c, Atp5f1d, Atp5mg, Atp6v0a1, Atp6v1d, Atp6v1g2, Bcat1, Bnip3, Brd9, Brms1l, Btbd2, C11ORF87, C11ORF95, C15ORF57, C15ORF59, C17ORF62, C19ORF52, C1ORF43, C3ORF18, C3ORF38,
C5ORF34, C5ORF52, C6ORF106, C9ORF3, C9ORF40, Cacnb2, Cadm3, Cadm4, Cadps, Camk2d, Camsap3, Cbl, Ccdc66, Ccdc88a, Ccnt2, Cct2, Cct3, Cct5, Cct7, Cct8, Cdca2, Cdk16, Cenpf, Cep70, Cgn,
Cibar1, Clasp2, Clpp, Cltc, Cmas, Cnot2, Cntnap2, Cog4, Cog6, Col11a1, Copa, Cops3, Cops5, Corin, Cox5a, Cryba4, Ctla4, Ctps1, Ctsd, CXORF65, Dars1, Dbr1, Ddx10, Ddx18, Des,
Dlat, Dap3, Dmac2l, Dmap1, Dnajb13, Dnajc15, Dnajc27, Dock9, Dph2, Dusp11, Dync1h1, Dync1li2, Ehmt2, Eif1ax, Eif2a, Eif2ak2, Eif2ak3, Eif3g, Eif4a2, Elac2, Elmo1, Elp1, Enpp5, Ercc6l, Erp44,
Fbxo11, Fbxo42, Ferd3l, Fgf21, Fgfr2, Fig4, Fiz1, Flvcr2, Flywch2, Fryl, Fxr1, Gak, Galr3, Gapdh, Gcn1, Ggnbp2, Glt8d2, Cycs, Gmppb, Gna14, Gnptab, Gp2, Gpaa1, Gpr39, Gprasp1,
Gramd2a, Grb14, Grik4, Grsf1, Gstz1, Gtpbp2, H1f0, Hdac8, Heatr5a, Heatr5b, Helb, Hemk2, Herc2, Hexd, Hgsnat, Hhex, Higd2a, Hint3, Hlx, Hmbox1, Hnrnpf, Hnrnpr, Hs6st1, Hsp90aa1, Hsp90ab1,
Hsp90b1, Iffo1, Ift88, Igfbpl1, Ina, Inhbb, Ints1, Ip6k1, Kansl1l, Kansl2, Kars1, Katnb1, Kcna2, Kcnj11, Kcnj3, Kcnj6, Kcnk9, Kcnq2, Kctd3, Khdc4, KIAA1045, KIAA1279, Kif2b, Kif3c, Kifap3,
Klhl11, Klhl17, Klhl4, Kpna1, Kpna2, Kptn, Lmo4, Lrrc4, Lrrfip1, Ly6g5b, Lzts2, Maea, Man2a1, Map4k5, Mapk1, Mapk13, Mark1, Max, Pcm1, Mbd3, Mcoln1, Meaf6, Med21, Med4, Mgat3,
Miga1, Mllt6, Mmp21, Mrfap1, Mrpl39, Mrps2, Mrps26, Mrps31, Mtrex, Mybbp1a, Mybl1, Myd88, Myef2, Myh10, Nae1, Nap1l3, Nars1, Ncor2, Ndor1, Nefl, Nfs1, Nfx1, Nme2, Nmnat2, Nmrk2,
Noct, Npdc1, Nrk, Nsmce2, Ntf5, Nup214, Nup93, Nxph2, Ocln, Ola1, Opcml, Or51f2, P2ry13, Pacs1, Palm3, Pcdhb6, Pcdhgc4, Pcgf3, Pcsk7, Pdgfra, Pdia6, Pdss2, Pebp1, Pex16, Pfn1,
Pgk1, Phb1, Phkb, Phlda1, Pias3, Pip4k2b, Plekha5, Plekhm2, Plxdc1, Plxna3, Plxnb3, Polr1b, Polr2f, Ppp1r3a, Ppp2r1a, Ppp2r5b, Ppp4r1, Preb, Prepl, Prrt3, Prss56, Ptgfrn, Ptpn14, Ptpn9, Ptprb,
Purg, Pycr3, Pygo1, Pygo2, Rab1a, Rad23b, Ralgapa1, Raver2, Rbfox2, Rbm15b, Rbm3, Rbm5, Rcbtb1, Rhpn2, Ripk2, Rnf103, Rnf145, Rnf6, Rnmt, Robo3, Rpgrip1, Rph3a, Rps18, Rps6, Rrm1,
Rrp12, Ruvbl1, S1pr1, Samd7, Sbds, Scnm1, Scube2, Senp8, Sephs1, Serac1, Setd7, Sgo1, Sgsm3, Shisa2, Shox2, Sik3, Six2, Slc12a2, Slc12a5, Slc1a2, Slc35b1, Slc35d3, Slc38a2, Slc45a2, Slc6a17,
Slc71a2, Slc72a1, Slc75a1, Slc9a7, Slco2a1, Smarcc2, Snapc3, Snapc4, Snx10, Snx14, Spag9, Srpk2, Ssb, St13, St3gal3, St3gal5, Stk25, Stxbp5l, Suclg1, Surf1, Sv2b, Syce1, Syncrip, Tardbp, Tas2r131,
Tas2r142-ps5, Tbc1d12, Tchhl1, Thy1, Ticam2, Timm8a1, Tk2, Tkfc, Tle5, Tm4sf1, Tmc2, Tmed6, TMEM110-MUSTN1, Tmem25, Tmem50b, Tmt1a, Tob1, Togaram1, Tpi1, Trappc3, Trim3, Trim42, Trmt9b, Tstd1, Ttc19,
Ttll7, Tubb2b, Uba3, Ube2g1, Ube2m, Ube4b, Ubqln1, Ubxn8, Ugcg, Unc5cl, Upf1, Upk1a, Usp22, Usp28, Uspl1, Vapb, Vps13a, Wdfy4, Wdr75, Wdtc1, Wrap53, Wwp1, Xcl1, Ywhah, Ywhaq,
Ywhaz, Zdhhc5, Zfp2, Zfp462, Zfp609, Zfp62, Zfp639, Zfp641, Zfp90, Zfp91, Zmat3, Zmynd19, ZNF398, Zranb1

Gene list: Ventrolateral preoptic nucleus
